Organism: Mus musculus
Source: miEAA, miRTarBase mature

microRNAs (22):
mmu-miR-466f-3p, mmu-miR-301b-3p, mmu-miR-466l-5p, mmu-miR-9-5p, mmu-miR-672-5p, mmu-miR-324-3p, mmu-miR-466k, mmu-let-7b-5p, mmu-miR-340-5p, mmu-miR-466b-3p, mmu-miR-466m-3p, mmu-miR-223-3p, mmu-miR-466d-5p, mmu-miR-466o-3p, mmu-miR-532-5p, mmu-miR-136-5p, mmu-miR-297a-5p, mmu-miR-466c-3p, mmu-miR-466p-3p, mmu-miR-541-5p, mmu-miR-466i-5p, mmu-miR-1b-5p

microRNA set: Psd3
